spinal cord neural rod
Danio rerio, Alliance of Genome Resources curated wild-type expression

Portion of the posterior neural rod that gives rise to the spinal cord neural tube.

Identifier: ZFA:0007035
Parent terms: is a anatomical entity; is a portion of tissue; part of posterior neural rod
Aspect: zebrafish anatomy

Genes expressed here (37):
- mnx1 (motor neuron and pancreas homeobox 1): (Segmentation:14-19 somites, RNA in situ) PMID:15063174
- isl1a (ISL LIM homeobox 1a): (Segmentation:10-13 somites, RNA in situ) PMID:9007238
- pax2a (paired box 2a): (Segmentation:10-13 somites, immunohistochemistry) PMID:1361000; (Segmentation:14-19 somites, immunohistochemistry) PMID:1361000; 3 more
- etv5a (ETS variant transcription factor 5a): (Segmentation:10-13 somites, RNA in situ) PMID:24101720
- mdkb (midkine b): (Segmentation:10-13 somites, RNA in situ) PMID:11133157
- appb (amyloid beta precursor protein b): (Segmentation:10-13 somites, RNA in situ) PMID:11862463; (Segmentation:14-19 somites, RNA in situ) PMID:11862463
- scrt1a (scratch family zinc finger 1a): (Segmentation:10-13 somites, RNA in situ) PMID:21448584
- pcdh18b (protocadherin 18b): (Segmentation:10-13 somites, RNA in situ) PMID:18415941; (Segmentation:5-9 somites, RNA in situ) PMID:18415941
- ncam1a (neural cell adhesion molecule 1a): (Segmentation:10-13 somites, RNA in situ) PMID:11461158
- cldn5a (claudin 5a): (Segmentation:10-13 somites, RNA in situ) PMID:20080584
- nr2f5 (nuclear receptor subfamily 2, group F, member 5): (Segmentation:10-13 somites, RNA in situ) PMID:22836912
- nr2f2 (nuclear receptor subfamily 2, group F, member 2): (Segmentation:10-13 somites, RNA in situ) PMID:22836912
- auts2a (activator of transcription and developmental regulator AUTS2 a): (Segmentation:10-13 somites, RNA in situ) PMID:28626003; (Segmentation:14-19 somites, RNA in situ) PMID:28626003
- dachb (dachshund b): (Segmentation:10-13 somites, RNA in situ) PMID:11850192
- meis2a (Meis homeobox 2a): (Segmentation:10-13 somites, RNA in situ) PMID:11684652
- irx3a (iroquois homeobox 3a): (Segmentation:10-13 somites, RNA in situ) PMID:15580554; (Segmentation:5-9 somites, RNA in situ) PMID:15580554; 1 more
- fsta (follistatin a): (Segmentation:5-9 somites, RNA in situ) PMID:20809932
- pcdh18a (protocadherin 18a): (Segmentation:1-4 somites, RNA in situ) PMID:18468594; (Segmentation:10-13 somites, RNA in situ) PMID:18468594; 2 more
- rsph9 (radial spoke head component 9): (Segmentation:10-13 somites, RNA in situ) PMID:27687975
- dacha (dachshund a): (Segmentation:14-19 somites, RNA in situ) PMID:11850192
- oc90 (otoconin 90): (Segmentation:10-13 somites, RNA in situ) PMID:18000829
- fbrsl1 (fibrosin like 1): (Segmentation:10-13 somites, RNA in situ) PMID:28626003; (Segmentation:5-9 somites, RNA in situ) PMID:28626003
- tbx2b (T-box transcription factor 2b): (Segmentation:5-9 somites, RNA in situ) PMID:10664151
- hoxb1a (homeobox B1a): (Segmentation:5-9 somites, RNA in situ) PMID:9799433
- rsph4a (radial spoke head component 4A): (Segmentation:14-19 somites, RNA in situ) PMID:27687975
- dbx1b (developing brain homeobox 1b): (Segmentation:10-13 somites, RNA in situ) PMID:17994542
- dbx1a (developing brain homeobox 1a): (Segmentation:10-13 somites, RNA in situ) PMID:17994542; (Segmentation:5-9 somites, RNA in situ) PMID:7907015
- mnx2a (motor neuron and pancreas homeobox 2a): (Segmentation:10-13 somites, RNA in situ) PMID:15063174
- met (MET proto-oncogene, receptor tyrosine kinase): (Segmentation:10-13 somites, RNA in situ) PMID:19035351
- ncam1b (neural cell adhesion molecule 1b): (Segmentation:10-13 somites, RNA in situ) PMID:11461158
- hoxd4a (homeobox D4a): (Segmentation:10-13 somites, RNA in situ) PMID:21539831
- dcc (DCC netrin 1 receptor): (Segmentation:5-9 somites, RNA in situ) PMID:11677060; (Segmentation:10-13 somites, RNA in situ) PMID:11677060; 1 more
- lhx1a (LIM homeobox 1a): (Segmentation:14-19 somites, RNA in situ) PMID:9264264
- auts2b (activator of transcription and developmental regulator AUTS2 b): (Segmentation:14-19 somites, RNA in situ) PMID:28626003; (Segmentation:10-13 somites, RNA in situ) PMID:28626003; 1 more
- crabp2a (cellular retinoic acid binding protein 2, a): (Segmentation:10-13 somites, RNA in situ) PMID:22619388; (Segmentation:5-9 somites, RNA in situ) PMID:22619388
- nkx6-1 (NK6 homeobox 1): (Segmentation:5-9 somites, RNA in situ) PMID:15456722
- wnt1 (wingless-type MMTV integration site family, member 1): (Segmentation:10-13 somites, RNA in situ) PMID:15366005
